protein localization involved in establishment of planar polarity
Drosophila melanogaster, Gene Ontology annotations

Any process in which a protein is transported to, and/or maintained in, a specific location in a cell that contributes to the establishment of planar polarity.

Identifier: GO:0090251
Synonyms: protein localisation involved in establishment of planar polarity
Parent terms: is a intracellular protein localization; part of establishment of planar polarity
Aspect: biological process
Evidence codes: IDA direct assay; IEA electronic annotation; IMP mutant phenotype

Genes annotated directly (8):
- ft (fat): involved in, IMP PMID:27746048; IEA
- ds (dachsous): involved in, IMP PMID:27746048; IEA
- CG8320 (uncharacterized protein): acts upstream of positive effect, IDA (has input fz) PMID:38381787
- Rho1 (Rho1): involved in, IMP PMID:24535826
- ATP6AP2 (ATPase H+ transporting accessory protein 2): involved in, IMP PMID:23292348
- Dlish (Dachs ligand with SH3s): involved in, IMP PMID:27746048
- dachs (dachs): involved in, IDA PMID:27746048
- Shrm (Shroom): involved in, IMP PMID:24535826
